Organism: Homo sapiens
Source: GenCC gene-disease validity submissions

Genes (2):
- OPN1LW (opsin 1, long wave sensitive): supportive (x-linked, Orphanet) PMID:15069569; definitive (x-linked, G2P); moderate (x-linked, PanelApp Australia) PMID:25168334 PMID:32860923
- OPN1MW (opsin 1, medium wave sensitive): supportive (x-linked, Orphanet) PMID:15069569; definitive (x-linked, G2P)

Shown not to apply (1):
- OPN1MW : no known disease relationship (x-linked, Ambry Genetics)

Disease: blue cone monochromacy
Identifier: MONDO:0010563
